Organism: Mus musculus
Source: Enrichr library KOMP2 Mouse Phenotypes 2022
Set type: genes associated with a phenotype
Resource: https://www.mousephenotype.org/

Genes (25):
Romo1 Adar Asb2 Pigq Tbx4 Piezo1 Chchd1 Myo18a Psph Aph1a Glmn Ubp1 Med16 St14 Ly6e Gxylt1 Med1 Sufu Scrib Alg10 Ift52 Mthfd2 Nr6a1 Rad9a Tmem100

Gene set: Pale Yolk Sac (MP:0001722)
